Organism: Homo sapiens
Source: Gene Ontology annotations
Aspect: biological process
Evidence codes: IBA biological aspect of ancestor; IDA direct assay; IMP mutant phenotype; ISS sequence or structural similarity; TAS traceable author statement

Genes annotated directly (9):
- ABCA13 (ATP binding cassette subfamily A member 13): involved in, ISS
- VAPA (VAMP associated protein A): involved in, IMP PMID:12023275
- GLTP (glycolipid transfer protein): involved in, TAS; IBA
- CPTP (ceramide-1-phosphate transfer protein): involved in, TAS; IBA
- GLTPD2 (glycolipid transfer protein domain containing 2): involved in, IBA
- PLTP (phospholipid transfer protein): involved in, IDA (has input cerebroside) PMID:9132017; IBA
- OSBP (oxysterol binding protein): involved in, IMP PMID:12023275
- ABCA12 (ATP binding cassette subfamily A member 12): involved in, IDA PMID:17927575; IMP PMID:20869849; ISS
- CLN3 (CLN3 lysosomal/endosomal transmembrane protein, battenin): involved in, TAS

Complexes and other annotated entities (1):
- VAPA-OSBP complex: involved in, IMP PMID:12023275

Further genes annotated to more specific terms (8):
- ABCA2 (ATP binding cassette subfamily A member 2)
- ABCB1 (ATP binding cassette subfamily B member 1)
- CERT1
- MTTP (microsomal triglyceride transfer protein)
- PLEKHA8 (pleckstrin homology domain containing A8)
- PLEKHA8P1 (pleckstrin homology domain containing A8 pseudogene 1)
- PSAP (prosaposin)
- SGPP1 (sphingosine-1-phosphate phosphatase 1)

GO term: ceramide transport
The directed movement of ceramides into, out of or within a cell, or between cells, by means of some agent such as a transporter or pore. Ceramides are a class of lipid composed of sphingosine linked to a fatty acid.
Identifier: GO:0035627
Parent terms: is a lipid transport; is a nitrogen compound transport
Child terms with annotated genes: ER to Golgi ceramide transport (5); ceramide translocation (2); ceramide 1-phosphate transport (7); ganglioside GM1 transport to membrane (1)
